# PMC7404291 F4

Organism: Homo sapiens
Source: Enrichr library PFOCR Pathways 2023
Set type: genes read from a pathway figure of a published paper
Resource: https://pfocr.wikipathways.org/

Genes (13):
CGAS CPO IRF3 IRF7 IRF9 JAK1 MAVS MYD88 STAT1 STAT2 TLR2 TRAF3 TRAF6

Study: PMC7404291
